Organism: Homo sapiens
Source: Enrichr library Rummagene transcription factors
Set type: gene sets mined from supplementary tables of open-access papers
Resource: https://rummagene.com/

Genes (15):
- ZIC3 (Zic family zinc finger 3)
- ZNF25 (zinc finger protein 25)
- ZNF346 (zinc finger protein 346)
- ZNF486 (zinc finger protein 486)
- ZNF506 (zinc finger protein 506)
- ZNF507 (zinc finger protein 507)
- ZNF536 (zinc finger protein 536)
- ZNF679 (zinc finger protein 679)
- ZNF697 (zinc finger protein 697)
- ZNF722 (zinc finger protein 722)
- ZNF735 (zinc finger protein 735)
- ZNF846 (zinc finger protein 846)
- ZNFX1 (zinc finger NFX1-type containing 1)
- ZNHIT6 (zinc finger HIT-type containing 6)
- ZNRF4 (zinc and ring finger 4)

Gene set: PMC10330983-ab-22-0432-Supplementary-Table-11.pdf-165-ZHX3 ZHX3
Study: PMC10330983
